Gene list: PMC4994463 F4
Species: Homo sapiens
Database: Enrichr library PFOCR Pathways 2023
Study: PMC4994463
Set type: genes read from a pathway figure of a published paper
Resource: https://pfocr.wikipathways.org/

Genes (9):
A2M, AIMP2, MMP2, RECK, TFPI2, TIMP1, TIMP2, TIMP3, TIMP4
